# multivesicular body membrane

Organism: Homo sapiens
Source: Harmonizome dataset GO Cellular Component Annotations 2015
Set type: cellular component

The lipid bilayer surrounding a multivesicular body. (Gene Ontology, GO_0032585)

Genes (7):
CD300LG, HGS, NDFIP2, NSG2, PMEL, RAB27A, RAB27B

Link: http://amigo.geneontology.org/amigo/term/GO:0032585
